# PAFAH1B2

Organism: Homo sapiens
Source: miEAA, miRTarBase mature

microRNAs (137):
- hsa-miR-4714-3p
- hsa-miR-4284
- hsa-miR-569
- hsa-miR-3666
- hsa-miR-6811-3p
- hsa-miR-301a-3p
- hsa-miR-7852-3p
- hsa-miR-548h-5p
- hsa-miR-195-5p
- hsa-miR-548y
- hsa-miR-1468-3p
- hsa-miR-548o-5p
- hsa-miR-103a-3p
- hsa-miR-222-3p
- hsa-miR-6074
- hsa-miR-4666a-5p
- hsa-miR-548ae-5p
- hsa-miR-3622a-5p
- hsa-miR-4753-5p
- hsa-miR-548ad-5p
- hsa-miR-4269
- hsa-miR-548k
- hsa-miR-4680-5p
- hsa-miR-548a-5p
- hsa-miR-548j-5p
- hsa-miR-16-5p
- hsa-miR-4470
- hsa-miR-548i
- hsa-miR-4645-5p
- hsa-miR-548ab
- hsa-miR-548v
- hsa-miR-369-3p
- hsa-miR-3646
- hsa-miR-6892-5p
- hsa-miR-4668-5p
- hsa-miR-15b-5p
- hsa-miR-2681-5p
- hsa-miR-3128
- hsa-miR-548am-5p
- hsa-miR-3529-5p
- hsa-miR-4671-3p
- hsa-miR-8063
- hsa-miR-548ah-5p
- hsa-miR-4673
- hsa-miR-5588-5p
- hsa-miR-6847-3p
- hsa-miR-548bb-5p
- hsa-miR-5009-5p
- hsa-miR-4720-5p
- hsa-miR-2276-5p
- hsa-miR-5692a
- hsa-miR-16-1-3p
- hsa-miR-107
- hsa-miR-4755-3p
- hsa-miR-3609
- hsa-miR-7977
- hsa-miR-548ak
- hsa-miR-4475
- hsa-miR-548c-5p
- hsa-miR-892c-5p
- hsa-miR-6892-3p
- hsa-miR-301b-3p
- hsa-miR-130a-3p
- hsa-miR-8058
- hsa-miR-222-5p
- hsa-miR-4291
- hsa-miR-4799-3p
- hsa-miR-24-3p
- hsa-miR-3126-3p
- hsa-miR-4451
- hsa-miR-5584-5p
- hsa-miR-3662
- hsa-miR-3148
- hsa-miR-548as-5p
- hsa-miR-30a-5p
- hsa-miR-6868-5p
- hsa-miR-3163
- hsa-miR-7705
- hsa-miR-564
- hsa-miR-548b-5p
- hsa-miR-6764-3p
- hsa-miR-518a-5p
- hsa-miR-761
- hsa-miR-186-5p
- hsa-miR-527
- hsa-miR-454-3p
- hsa-miR-548aq-5p
- hsa-miR-15a-5p
- hsa-miR-548ay-5p
- hsa-miR-548ap-5p
- hsa-miR-329-5p
- hsa-miR-6838-5p
- hsa-miR-922
- hsa-miR-548au-5p
- hsa-miR-4774-5p
- hsa-miR-3619-5p
- hsa-miR-7856-5p
- hsa-miR-7848-3p
- hsa-miR-130b-3p
- hsa-miR-214-3p
- hsa-miR-548d-5p
- hsa-miR-615-3p
- hsa-miR-3145-3p
- hsa-miR-497-5p
- hsa-miR-3935
- hsa-miR-2053
- hsa-miR-802
- hsa-miR-642a-5p
- hsa-miR-6715b-5p
- hsa-miR-6824-3p
- hsa-miR-519d-5p
- hsa-miR-548ar-5p
- hsa-miR-506-5p
- hsa-miR-4719
- hsa-miR-548w
- hsa-miR-4650-3p
- hsa-miR-214-5p
- hsa-miR-4477b
- hsa-miR-424-5p
- hsa-miR-379-5p
- hsa-miR-3613-3p
- hsa-miR-369-5p
- hsa-miR-4490
- hsa-miR-548l
- hsa-miR-548av-5p
- hsa-miR-6514-3p
- hsa-miR-19b-3p
- hsa-miR-19a-3p
- hsa-miR-8054
- hsa-miR-5585-3p
- hsa-miR-548p
- hsa-miR-221-3p
- hsa-miR-559
- hsa-miR-187-5p
- hsa-miR-137-3p
- hsa-miR-330-3p
- hsa-miR-4295
